Organism: Xenopus tropicalis
Source: Gene Ontology annotations
Aspect: molecular function
Evidence codes: IBA biological aspect of ancestor; IEA electronic annotation

Genes annotated directly (4):
- otog (otogelin): enables, IEA
- otogl2 (otogelin-like 2): enables, IEA
- otogl (otogelin like): enables, IEA
- LOC100485534 (probable beta-D-xylosidase 5): enables, IBA

GO term: alpha-L-arabinofuranosidase activity
Catalysis of the hydrolysis of terminal non-reducing alpha-L-arabinofuranoside residues in alpha-L-arabinosides.
Identifier: GO:0046556
Synonyms: polysaccharide alpha-L-arabinofuranosidase activity
Parent terms: is a hydrolase activity, hydrolyzing O-glycosyl compounds
